spermatogenic failure 29
Mus musculus, Alliance of Genome Resources disease annotations

A spermatogenic failure characterized by nonobstructive azoospermia or oligozoospermia, immotile sperm, and sperm acrosome and head-neck junction abnormalities that has material basis in homozygous or compound geterozygous mutation in the SPINK2 gene on chromosome 4q12.

Identifier: DOID:0111930
Synonyms: SPGF29
Parent terms: is a autosomal recessive disease; is a spermatogenic failure
Evidence codes: IEA electronic annotation

Associated genes (1):
- Spink2 (serine peptidase inhibitor, Kazal type 2): implicated via orthology, IEA based on SPINK2 (Hsa)
